Organism: Gallus gallus
Source: Gene Ontology annotations
Aspect: biological process
Evidence codes: IBA biological aspect of ancestor; IEA electronic annotation

Genes annotated directly (1):
- AKAP6 (A-kinase anchoring protein 6): involved in, IBA; IEA

Genes annotated directly: involved in, IEA (9):
AKAP9, CASQ2, KCNE2, KCNE5, KCNH2, KCNIP2, KCNJ2, KCNQ1, YWHAE

Further genes annotated to more specific terms (11):
- ANK2 (ankyrin 2)
- CACNA1D (calcium voltage-gated channel subunit alpha1 D)
- CACNA2D1 (calcium voltage-gated channel auxiliary subunit alpha2delta 1)
- CAV1 (caveolin 1)
- CAV3 (caveolin 3)
- KCNE1 (potassium voltage-gated channel subfamily E regulatory subunit 1)
- KCNE3 (potassium voltage-gated channel subfamily E regulatory subunit 3)
- KCNE4 (potassium voltage-gated channel subfamily E regulatory subunit 4)
- KCNH6 (potassium voltage-gated channel subfamily H member 6)
- SCN4B (sodium voltage-gated channel beta subunit 4)
- SNTA1 (syntrophin alpha 1)

GO term: regulation of membrane repolarization
Any process that modulates the establishment or extent of a membrane potential in the polarizing direction towards the resting potential, usually from positive to negative.
Identifier: GO:0060306
Parent terms: is a regulation of membrane potential; is a regulation of biological process
Regulates: regulates membrane repolarization
Child terms with annotated genes: regulation of membrane repolarization during action potential (2); regulation of cardiac muscle cell membrane repolarization (16)
